microRNA set: Smad3
Species: Mus musculus
Database: miEAA, miRTarBase mature

microRNAs (9):
mmu-miR-23b-5p, mmu-miR-27a-3p, mmu-miR-324-3p, mmu-miR-136-5p, mmu-miR-23b-3p, mmu-miR-140-5p, mmu-miR-7b-5p, mmu-miR-24-3p, mmu-miR-27b-3p
